# negative regulation of DNA recombination

Organism: Drosophila melanogaster
Source: Gene Ontology annotations
Aspect: biological process
Evidence codes: IBA biological aspect of ancestor

Any process that stops, prevents, or reduces the frequency, rate or extent of DNA recombination.

Genes annotated directly: involved in, IBA (24):
His1:CG31617, His1:CG33801, His1:CG33804, His1:CG33807, His1:CG33810, His1:CG33813, His1:CG33816, His1:CG33819, His1:CG33822, His1:CG33825, His1:CG33828, His1:CG33831, His1:CG33834, His1:CG33837, His1:CG33840, His1:CG33843, His1:CG33846, His1:CG33849, His1:CG33852, His1:CG33855, His1:CG33858, His1:CG33861, His1:CG33864, Rtel1

Further genes annotated to more specific terms (3):
Cap-D3, Fancm, WRNexo

Identifier: GO:0045910
Synonyms: down regulation of DNA recombination; down-regulation of DNA recombination; downregulation of DNA recombination
Parent terms: is a regulation of DNA recombination; is a negative regulation of DNA metabolic process
Regulates: negatively regulates DNA recombination
Child terms with annotated genes: negative regulation of mitotic recombination (3)
